Organism: Danio rerio
Source: Gene Ontology annotations
Aspect: biological process
Evidence codes: IBA biological aspect of ancestor; ISS sequence or structural similarity

Genes annotated directly (6):
- parp1 (poly (ADP-ribose) polymerase 1): involved in, ISS
- zdhhc18a (zDHHC palmitoyltransferase 18a): involved in, ISS
- cactin (cactin): involved in, IBA
- zdhhc18b (zDHHC palmitoyltransferase 18b): involved in, ISS
- acod1 (aconitate decarboxylase 1): involved in, IBA
- tnfaip3 (tumor necrosis factor, alpha-induced protein 3): involved in, IBA

Further genes annotated to more specific terms (6):
otop1, mettl3, samhd1a, parp14rs1, ythdf2, pias4a

GO term: negative regulation of innate immune response
Any process that stops, prevents, or reduces the frequency, rate or extent of the innate immune response.
Identifier: GO:0045824
Synonyms: down regulation of innate immune response; down-regulation of innate immune response; downregulation of innate immune response
Parent terms: is a negative regulation of response to biotic stimulus; is a negative regulation of defense response; is a negative regulation of response to external stimulus; is a regulation of innate immune response; is a negative regulation of immune response
Regulates: negatively regulates innate immune response
Child terms with annotated genes: negative regulation of response to type II interferon (2); negative regulation of type I interferon-mediated signaling pathway (4)
